# HIF1ALPHA 1 5X DOWN

Organism: Homo sapiens
Source: SignatureDB (Staudt laboratory)

Genes (214):
ABCF2, ACAT2, AKAP1, AMDHD2, ASF1B, BARD1, BOP1, BRCA1, BYSL, C11ORF48, PARPBP, RITA1, MTNAP1, FIRRM, ADISSP, CAD, SPDL1, CCNA2, CCNE1, CCNE2, CCNF, POLR1G, CDC6, CDC7, CDK1, CENPN, CHAF1A, CIAO1, CPN2, CSE1L, CTPS1, DBF4, DDX11, DDX19A, DDX21, DGCR11, DHCR24, DHCR7, DHFR, DHX35, DKC1, DLAT, DLEU2, DNA2, DNAJC9, EBNA1BP2, EEF1E1, EIF2B3, ELK1, ELOVL6, EMG1, ERCC6L, EXO1, EXOSC2, EXOSC8, FAM86B1, FANCG, FANCI, FASN, FBXO5, FEN1, FERMT1, FUS, GCSH, GEMIN6, GINS1, GINS2, GK, GMNN, GNPDA1, GPD1L, GRWD1, H2AX, HEATR3, H3C4, HJURP, HMGA1, HNRNPD, HNRNPU, HNRNPDL, IDH3A, ILF3, IPO4, PCLAF, VWA8, KIF23, LETM1, LMNB2, LRP8, MAD2L1, MAP2K3, MAZ, MCFD2, MCM10, MCM2, MCM4, MCM5, MCM6, MELK, METTL2B, MFN2, MLLT10, MNS1, MPHOSPH9, MRPL40, MRPS12, MRTO4, MTERF3, MTHFD1, NAT10, NCAPD3, NCLN, NLE1, NOL11, NOLC1, NOP16, NOP56, NUP160, NUP43, NUP85, NUP98, NUSAP1, NVL, OAZ1, ODC1, OIP5, ORC6, PA2G4, PAIP1, PAK1IP1, PARP1, PBK, PDCD2, PDSS1, GATB, PFAS, PHB1, PKMYT1, PNO1, POLA2, POLE2, POLR2L, POLR3G, POLR3K, POP5, POP7, PPARD, PPIF, PRC1, PRMT7, PRPS1, PSMC3IP, PSME3, PSME4, RAD51AP1, RANBP1, RB1, RBM28, RFC2, RFC3, RFC5, RGS4, RPL39L, RPP30, RPP40, RRM2, RRP1, RRP15, RRP1B, RRP9, RRS1, RSAD1, RUVBL1, SEC23IP, SH2D1A, SHCBP1, SKP2, SLC11A2, SLC19A1, SLC25A10, SLC5A6, SLCO4A1, SNAPC5, SNRPA1, SNRPD1, SRM, SRRT, SRSF2, TFAM, TIPIN, RXYLT1, TOE1, TOR3A, TPX2, TRAF3IP3, TRIP13, TSFM, TSR1, TTLL4, TUBB4B, TUBG1, UBE2S, UBIAD1, UCHL5, UMPS, URB1, URB2, USP39, UTP20, VARS1, WDR4, WDR77, ZWILCH, ZWINT
